Set: MSTO1
Species: Homo sapiens
Database: Enrichr library BioPlex 2017
Set type: proteins that physically interact with the named protein or belong to its complex
Resource: http://bioplex.hms.harvard.edu/

Genes (11):
ARHGAP25, CACNG2, CCNJL, COMTD1, DEF8, DNA2, F9, LAMP2, LIPH, LPCAT1, OLFM2
